Conus ventricosus: curated Gene Ontology annotations
Source: UniProt-GOA
Evidence codes: EXP inferred from experiment

extracellular region (cellular component, GO:0005576)
- P0C8V4 (Alpha-conotoxin-like Vn): located in, EXP PMID:18266261
- P83301 (Omega-conotoxin-like Vn2): located in, EXP PMID:18266261
- P83047 (Contryphan-Vn): located in, EXP PMID:11688995
